Organism: Homo sapiens
Source: Enrichr library Rummagene signatures
Set type: gene sets mined from supplementary tables of open-access papers
Resource: https://rummagene.com/

Labelled down (34):
- ABCA9 (ATP binding cassette subfamily A member 9)
- ACSM5 (acyl-CoA synthetase medium chain family member 5)
- ADRA2B (adrenoceptor alpha 2B)
- ADRB2 (adrenoceptor beta 2)
- ANKRD33B (ankyrin repeat domain 33B)
- APLNR (apelin receptor)
- ARL4D (ARF like GTPase 4D)
- AXIN2 (axin 2)
- CCN5 (cellular communication network factor 5)
- CD36 (CD36 molecule (CD36 blood group))
- CRTAC1 (cartilage acidic protein 1)
- CTTNBP2 (cortactin binding protein 2)
- DHRS9 (dehydrogenase/reductase 9)
- FABP4 (fatty acid binding protein 4)
- FLRT2 (fibronectin leucine rich transmembrane protein 2)
- GREB1L (GREB1 like retinoic acid receptor coactivator)
- HMCN2 (hemicentin 2)
- JUP (junction plakoglobin)
- KLHL4 (kelch like family member 4)
- MEGF6 (multiple EGF like domains 6)
- MYCN (MYCN proto-oncogene, bHLH transcription factor)
- NPY1R (neuropeptide Y receptor Y1)
- OLFML1 (olfactomedin like 1)
- PARM1 (prostate androgen-regulated mucin-like protein 1)
- PLEKHA6 (pleckstrin homology domain containing A6)
- RNF125 (ring finger protein 125)
- SCN4B (sodium voltage-gated channel beta subunit 4)
- SCN7A (sodium voltage-gated channel alpha subunit 7)
- SLC40A1 (solute carrier family 40 member 1)
- SLURP2 (secreted LY6/PLAUR domain containing 2)
- STOX2 (storkhead box 2)
- TENT5A (terminal nucleotidyltransferase 5A)
- ZBTB16 (zinc finger and BTB domain containing 16)
- ZNF503 (zinc finger protein 503)

Gene list: PMC8604334-pone.0260119.s006.xlsx-jVenn OriginalListsDOWN-TEsL Down
Study: PMC8604334
